Transcription factor: ZNF677 (zinc finger protein 677)
Species: Homo sapiens
Database: ChEA3 tissue library, fibroblast
Content: genes co-expressed with the factor in samples of this tissue

Co-expressed genes (300):
RP11-307A17.2, SACK1F, ANKLE1, CEACAM22P, STMND1, FAM221A, PRRG4, AC156455.2, TMEM105, DCDC1, NLRP12, SDR42E1, IKZF3, ZNF793, CLEC7A, FCRL2, ABHD1, DRAXIN, AC110926.4, TERB1, IYD, CTB-134H23.3, C2orf81, VAV1, FAM227A,
TCF23, GALR1, RP11-231P20.2, ZNF169, FCAR, ARHGAP8, PTCHD1, LY9, RP11-74M13.4, SIGLEC8, SERPINA10, SPATA6L, PYGM, PCDHA4, MPV17L, ZKSCAN3, SYNE4, NOS1, CA6, ANXA13, AGXT, CFAP97D1, ATP1A4, ACSM2A, RNF125,
ZNF681, AC016712.1, C4BPB, LRG1, BICDL1, ZNF665, A2ML1, RSPH10B2, DNAAF1, WNT9B, EYS, SPN, LINC02898, CR1, TRPM8, ATCAY, MRPS17P1, SEC14L4, CCL22, SLC26A8, SCAI, CPAMD8, UNC13C, LINC02210, NFAM1,
FAM153B, CFAP69, ZC3H12D, CTC-281F24.3, KIR3DX1, ADGRG2, MYLK3, RP11-583F2.1, TRA2A, RSPH10B, UBE2Q2P2, PCDH11X, CCDC30, ZNF506, CYP2B7P, TNFSF14, ANKRD36BP2, PTPN7, TNFRSF9, ZNF675, CATSPERB, MISO1, ACOT11, RASSF6, TMPRSS2,
HAMP, STK33, CFAP92, ZNF486, PCDHGA8, TSLIG3C, STRC, CTCFL, RP11-153M7.3, SLC13A5, DHODH, ZNG1F, ELMO1, MYO1F, TPH2, NOS2P3, RPS6P20, MTCO1P25, GYG2P1, CFAP221, WDR93, LRRC57, PNPLA1, GGT6, CD300LG,
TTYH1, CYP46A1, HELB, ZNF442, PSPN, CYP1A2, IARS2P1, CATSPERG, KRT42P, WDR17, OPRD1, RP5-1000K24.2, SLC4A5, KIF6, RP11-515E23.1, MDS2, SLFN12L, C6orf163, CCDC122, ARL11, COL28A1, ARHGAP15, DGKB, CFAP107, FAM9C,
PDE6A, GP2, MRO, N4BP2L2, CA5A, CCDC88B, ZNF674, SMIM11B, PINLYP, KLK10, PIGR, TLCD3B, MAB21L3, RP11-484L7.2, SCML4, ATP6V0D2, CHST6, AC010886.2, PRSS40A, RTBDN, HSCB, AMD1P4, CAPZA1, CYTH4, RP11-809N15.3,
HPSE, ATP10B, MEFV, RIMS2, DNAAF6, CHP1, SGSM1, CCDC158, FUT6, GADL1, RP11-536C10.3, ZIK1P1, KLK11, SIDT1, SFTPB, TCAF2, ONECUT3, AGBL4, RNFT2, ZNF345, NXNL2, GNAL, ANKRD30BP2, CTD-2554C21.2, SH2D3A,
ZBTB8A, CALN1, PLEKHD1, FAM161A, SHISAL2A, SPACA6, TMC8, HTN1, NCMAP, RP11-551L14.4, SLC14A2, SV2C, TBC1D27P, ZNF713, TMEM192, CRTAM, XKR9, ZNF471, ACACB, EPB41L4A, TCERG1L, PAPOLG, PPP5D1P, AGO3, RP11-749H20.3,
ZIM3, RPS6KA5, STAP2, OCLN, VWA5B1, ZNF716, CRX, RPS6KL1, RP11-454F8.2, ZBTB8B, KLC3, YWHAQP5, ZNG1A, FBXW10, KCNB1, ZNF843, ANKRD45, PAAF1, TINCR, RP11-169L17.3, CABP4, LRIG2, VSIG1, RP5-1198O20.5, PLIN5,
TOR1AIP2, AP002962.1, RP11-624J6.2, MRLN, APOC1P1, CTD-2311M21.2, CYP17A1, L2HGDH, GMFG, ACAP1, RAP2B, ZNF321P, PCCA, HYAL4, GNG4, ASPA, IGHVII-20-3, ZNF813, XKR5, C5AR1, AKR1B15, ACER1, ACSM3, BNIP3P37, SLC24A2,
CSNK1A1, C17orf75, ZNF844, TMEM33, TRPM6, NOTCH4, ZNF850, LSM12, DUOX1, AL353898.1, PIGBOS1, RP3-499B10.3, CHRNA7, DRC7, KLRD1, Z97634.3, THUMPD1, XRCC2, ETF1P2, PLEKHH1, RP11-266L9.1, PRR19, BICDL2, ZNF519, MAPT
